Organism: Mus musculus
Source: Alliance of Genome Resources disease annotations
Evidence codes: IEA electronic annotation

Associated genes (2):
- Lmna (lamin A): implicated via orthology, IEA based on LMNA (Hsa)
- Nkx2-5 (NK2 homeobox 5): implicated via orthology, IEA based on NKX2-5 (Hsa)

Disease: atrioventricular block
A heart conduction disease that is characterized by the impairment of the conduction between the atria and ventricles of the heart.
Identifier: DOID:0050820
Synonyms: Atrioventricular Blocks; Atrioventricular Conduction Block; Atrioventricular Conduction Blocks; AV block; AV blocks
Parent terms: is a heart conduction disease; is a Heart Block
Child terms with annotated genes: atrial heart septal defect 7 (1)
